Organism: Homo sapiens
Source: Harmonizome dataset HMDB Metabolites of Enzymes
Set type: metabolite
Association: protein-metabolite associations by manual literature curation
Measurement: association by literature curation

Genes (34):
LIPG, MOGAT2, APOA5, LIPF, CPT1A, P4HB, CEL, PNLIPRP2, PNLIPRP1, APOC3, CETP, APOA1, LIPC, CES1, DGAT2, PNPLA3, SLC27A1, MGLL, LIPE, LIPA, MOGAT1, APOA4, DGAT1, APOE, PNLIP,
CD36, PLB1, MTTP, APOB, CPT1B, PNPLA4, MOGAT3, CPT2, LPL

Gene set: TG(15:0/20:2n6/22:2(13Z,16Z))
Link: http://www.hmdb.ca/metabolites/HMDB43472
